GO term: prostaglandin transport
Species: Macaca mulatta
Database: Gene Ontology annotations
Description: The directed movement of prostaglandins into, out of or within a cell, or between cells, by means of some agent such as a transporter or pore.
Identifier: GO:0015732
Parent terms: is a fatty acid transport; is a icosanoid transport
Child terms with annotated genes: prostaglandin secretion (2)
Aspect: biological process
Evidence codes: IBA biological aspect of ancestor; IEA electronic annotation

Genes annotated directly (4):
- SLC22A7 (solute carrier family 22 member 7): involved in, IBA; IEA
- SLCO2A1 (solute carrier organic anion transporter family member 2A1): involved in, IBA
- SLC22A6 (solute carrier family 22 member 6): involved in, IBA; IEA
- SLCO3A1 (solute carrier organic anion transporter family member 3A1): involved in, IBA; IEA

Genes annotated directly: involved in, IEA (4):
- ABCC4 (ATP binding cassette subfamily C member 4)
- SLC22A1 (solute carrier family 22 member 1)
- SLC22A2 (solute carrier family 22 member 2)
- SLC22A8 (solute carrier family 22 member 8)

Further genes annotated to more specific terms (2):
- NOS2 (nitric oxide synthase 2)
- LEP (leptin)
